Organism: Homo sapiens
Source: DISEASES (Jensen lab), knowledge channel; confidence from 1 to 5

Genes annotated directly (2):
- HLA-DRB1 (major histocompatibility complex, class II, DR beta 1): confidence 5, MedlinePlus
- TLR1 (toll like receptor 1): confidence 5, MedlinePlus

Term: Lyme disease
A primary bacterial infectious disease that results in infection, has material basis in Borrelia burgdorferi, which is transmitted by blacklegged tick (Ixodes scapularis) or transmitted by western blacklegged tick (Ixodes pacificus). The infection has symptom fever, has symptom headache, has symptom fatigue, and has symptom skin rash called erythema migrans. If left untreated, infection can spread to joints, the heart, and the nervous system.
Identifier: DOID:11729
Synonyms: Bannwarth syndrome; Bannworth's syndrome; Lyme arthritis; Lyme borreliosis; neuroborreliosis; neurological Lyme disease
Parent terms: is a primary bacterial infectious disease; is a Tick-Borne Diseases; is a Borrelia Infections
